Gene list: adenylate cyclase-inhibiting G-protein coupled receptor signaling pathway (GO:0007193)
Species: Danio rerio
Database: FishEnrichr library GO Biological Process 2018
Set type: genes annotated to a Gene Ontology biological process

Genes (42):
- adcy3a (adenylate cyclase 3a)
- si:ch211-132f19
- adcy1a (adenylate cyclase 1a)
- gnai2a (G protein subunit alpha i2a)
- adra2c (adrenoceptor alpha 2C)
- gnai2b (G protein subunit alpha i2b)
- drd3 (dopamine receptor D3)
- adcy5 (adenylate cyclase 5)
- chrm4a (cholinergic receptor, muscarinic 4a)
- adcy6a (adenylate cyclase 6a)
- chrm3b (cholinergic receptor, muscarinic 3b)
- adcy1b (adenylate cyclase 1b)
- grm6a (glutamate metabotropic receptor 6a)
- drd4a (dopamine receptor D4a)
- htr5ab (5-hydroxytryptamine receptor 5Ab)
- chrm2a (cholinergic receptor, muscarinic 2a)
- si:ch73-151m17
- grm4 (glutamate metabotropic receptor 4)
- htr5aa (5-hydroxytryptamine receptor 5Aa)
- chrm1b (cholinergic receptor, muscarinic 1b)
- chrm1a (cholinergic receptor, muscarinic 1a)
- adcy8 (adenylate cyclase 8 (brain))
- adra2da (adrenergic, alpha-2D-, receptor a)
- drd4-rs (dopamine receptor D4 related sequence)
- adra2db (adrenergic, alpha-2D-, receptor b)
- chrm3a (cholinergic receptor, muscarinic 3a)
- chrm5b (cholinergic receptor, muscarinic 5b)
- chrm5a (cholinergic receptor, muscarinic 5a)
- adra2a (adrenoceptor alpha 2A)
- grm8a (glutamate metabotropic receptor 8a)
- htr1aa (5-hydroxytryptamine receptor 1A a)
- grm8b (glutamate metabotropic receptor 8b)
- adcy6b (adenylate cyclase 6b)
- grm6b (glutamate metabotropic receptor 6b)
- parietopsin (parietopsin)
- adra2b (adrenoceptor alpha 2B)
- paqr7b (progestin and adipoQ receptor family member VII, b)
- LOC101885642 (beta-2 adrenergic receptor)
- chrm2b (cholinergic receptor, muscarinic 2b)
- insl3 (insulin like 3)
- htr1ab (5-hydroxytryptamine receptor 1A b)
- si:dkey-206f10
